Organism: Homo sapiens
Source: miEAA, miRTarBase mature

microRNAs (3):
- hsa-miR-149-5p
- hsa-miR-484
- hsa-miR-26b-5p

microRNA set: TRIP6
